Organism: Mus musculus
Source: RegNetwork

Targets (359):
2610035F20Rik, 4930432J09Rik, 4930441J16Rik, 4930452A19Rik, 4930593C16Rik, 9430021M05Rik, 9630013A20Rik, A330033J07Rik, Abca6, Adam28, AI314278, Alad, Alkbh3os1, Amer2, Angpt1, Arl14epl, Arrb2, Ascl3, Bcl11a, Bod1, Btf3l4, C1qtnf1, C330013E15Rik, C630043F03Rik, Cadm1,
Cahm, Cald1, Ccdc141, Ccdc28a, Ccdc92, Ccnj, Cdc14b, Cdh2, Cdk6, Cdkn1b, Cdnf, Cemip2, Cer1, Chn1, Ciao1, Cldn18, Cmip, Cntln, Ctnnd1, Ctr9, Cttnbp2nl, Cwf19l1, Cyb5d1, D16Ertd472e, Dbil5,
Dglucy, Dlg2, Dll1, Dlx1as, Dock11, Drg1, Dusp6, Efl1, Elovl6, Emcn, Eml1, En2, Eno3, Epha7, Ephb6, Esrrg, Etv5, Fam149b, Fbxo9, Fcamr, Fgf20, Fhl2, Fn1, Fosl1, Foxg1,
Foxo4, Frs3os, Fzd10os, G2e3, Garre1, Gata2, Gm10538, Gm10578, Gm10636, Gm10789, Gm6981, Grem2, Grik3, Gtpbp2, Hand2, Hectd2, Helt, Hlx, Hoxa2, Hoxb2, Hoxd11, Hsd11b1, Hsf5, Hspg2, Igf2bp3,
Ikzf2, Il1rapl1, Irak1, Irx3, Itga1, Itgb1bp2, Itpkb, Kera, Kif1a, Klf7, Lamb1, Lgals3bp, Lmo4, Lpar4, Lrch1, Lrrc8a, Lrrtm2, Magi2, Map3k3, Mecom, Med8, Mex3a, Mga, Mir1195, Mir130c,
Mir1906-1, Mir1928, Mir1954, Mir218-1, Mir21c, Mir28b, Mir3473e, Mir370, Mir466q, Mir467g, Mir5100, Mir5121, Mir5124a, Mir5128, Mir5132, Mir5135, Mir6244, Mir6345, Mir6352, Mir6355, Mir6357, Mir6367, Mir6369, Mir6374, Mir6378,
Mir6402, Mir6538, Mir6539, Mir682, Mir718, mmu-let-7a-1-3p, mmu-let-7a-5p, mmu-let-7d-3p, mmu-let-7d-5p, mmu-let-7f-1-3p, mmu-let-7f-5p, mmu-miR-1196-3p, mmu-miR-1196-5p, mmu-miR-137-3p, mmu-miR-137-5p, mmu-miR-143-3p, mmu-miR-143-5p, mmu-miR-145a-3p, mmu-miR-145a-5p, mmu-miR-153-3p, mmu-miR-153-5p, mmu-miR-155-3p, mmu-miR-155-5p, mmu-miR-15b-3p, mmu-miR-15b-5p,
mmu-miR-16-2-3p, mmu-miR-16-5p, mmu-miR-182-3p, mmu-miR-182-5p, mmu-miR-183-3p, mmu-miR-183-5p, mmu-miR-1957b, mmu-miR-1966-3p, mmu-miR-1966-5p, mmu-miR-196b-3p, mmu-miR-196b-5p, mmu-miR-199b-3p, mmu-miR-199b-5p, mmu-miR-211-3p, mmu-miR-211-5p, mmu-miR-218-1-3p, mmu-miR-218-5p, mmu-miR-26b-3p, mmu-miR-26b-5p, mmu-miR-3058-3p, mmu-miR-3058-5p, mmu-miR-3067-3p, mmu-miR-3067-5p, mmu-miR-3068-3p, mmu-miR-3068-5p,
mmu-miR-3072-3p, mmu-miR-3072-5p, mmu-miR-3075-3p, mmu-miR-3075-5p, mmu-miR-3081-3p, mmu-miR-3081-5p, mmu-miR-3084-3p, mmu-miR-3084-5p, mmu-miR-3086-3p, mmu-miR-3086-5p, mmu-miR-3087-3p, mmu-miR-3087-5p, mmu-miR-30b-3p, mmu-miR-30b-5p, mmu-miR-31-3p, mmu-miR-31-5p, mmu-miR-340-3p, mmu-miR-340-5p, mmu-miR-344-3p, mmu-miR-344-5p, mmu-miR-344c-3p, mmu-miR-344c-5p, mmu-miR-344g-3p, mmu-miR-344g-5p, mmu-miR-3572-3p,
mmu-miR-3572-5p, mmu-miR-369-3p, mmu-miR-369-5p, mmu-miR-370-3p, mmu-miR-370-5p, mmu-miR-375-3p, mmu-miR-375-5p, mmu-miR-377-3p, mmu-miR-409-3p, mmu-miR-409-5p, mmu-miR-410-3p, mmu-miR-410-5p, mmu-miR-412-3p, mmu-miR-412-5p, mmu-miR-466b-3p, mmu-miR-466b-5p, mmu-miR-466c-3p, mmu-miR-466c-5p, mmu-miR-467a-3p, mmu-miR-467a-5p, mmu-miR-468-3p, mmu-miR-468-5p, mmu-miR-490-3p, mmu-miR-490-5p, mmu-miR-504-3p,
mmu-miR-504-5p, mmu-miR-5132-3p, mmu-miR-5132-5p, mmu-miR-541-3p, mmu-miR-541-5p, mmu-miR-5617-3p, mmu-miR-5617-5p, mmu-miR-5623-3p, mmu-miR-5623-5p, mmu-miR-5626-3p, mmu-miR-5626-5p, mmu-miR-574-3p, mmu-miR-574-5p, mmu-miR-592-3p, mmu-miR-592-5p, mmu-miR-669a-3p, mmu-miR-669a-5p, mmu-miR-684, mmu-miR-692, mmu-miR-92b-3p, mmu-miR-92b-5p, mmu-miR-96-3p, mmu-miR-96-5p, Mrc2, Msra,
Mtus1, Mtx2, Mxi1, Myh10, Naa38, Nab1, Ndp, Ndst4, Nek6, Neurog3, Nfe2l1, Nfia, Nipbl, Nkd1, Nova1, Nr2f1os, Nrep, Nrl, Nub1, Pak3, Papss2, Paqr8, Pcdha9, Pde8a, Pdgfra,
Phactr2, Pi4k2a, Pigv, Ppm1d, Prkacb, Prkar2b, Ptk2, Pygo1, Rlim, Rmi1, Sema6a, Sephs1, Serping1, Sgip1, Skor2, Slc25a29, Slc4a4, Slc4a7, Smad2, Smim18, Snora28, Snx33, Sorcs3, Spaca7, Spef1,
Spmap1, Srsf11, Stmn2, Sycp1, Synrg, Tbx15, Tbx6, Tceal9, Tcf4, Tenm4, Tex52, Tgfb3, Tmem179, Tmem196, Tnfaip2, Tnfrsf19, Tpm3, Traf3ip2, Trpc4, Usp6nl, Vps50, Wipf1, Xkrx, Yae1d1, Ypel1,
Ythdf1, Zeb2, Zfp46, Zfp608, Zfp646, Zfp710, Zfp711, Zfyve1, Zswim1

Regulator: Sry (sex determining region of Chr Y)
